Organism: Mus musculus
Source: DrugCentral

Targets (15):
- Gabra1 (gamma-aminobutyric acid type A receptor subunit alpha 1): pKi 4.07; ion channel
- Gabra2 (gamma-aminobutyric acid type A receptor subunit alpha 2): pKi 4.07; ion channel
- Gabra3 (gamma-aminobutyric acid type A receptor subunit alpha 3): pKi 4.07; ion channel
- Gabra4 (gamma-aminobutyric acid type A receptor subunit alpha 4): pKi 4.07; ion channel
- Gabra5 (gamma-aminobutyric acid type A receptor subunit alpha 5): pKi 4.07; ion channel
- Gabra6 (gamma-aminobutyric acid type A receptor subunit alpha 6): pKi 4.07; ion channel
- Gabrb1 (gamma-aminobutyric acid type A receptor subunit beta 1): pKi 4.07; ion channel
- Gabrb3 (GABRB3, gamma-aminobutyric acid type A receptor subunit beta 3): pKi 4.07; ion channel
- Gabrd (gamma-aminobutyric acid (GABA) A receptor, subunit delta): pKi 4.07; ion channel
- Gabre (gamma-aminobutyric acid (GABA) A receptor, subunit epsilon): pKi 4.07; ion channel
- Gabrg1 (gamma-aminobutyric acid type A receptor subunit gamma 1): pKi 4.07; ion channel
- Gabrg2 (gamma-aminobutyric acid type A receptor, subunit gamma 2): pKi 4.07; ion channel
- Gabrg3 (gamma-aminobutyric acid type A receptor, subunit gamma 3): pKi 4.07; ion channel
- Gabrp (gamma-aminobutyric acid type A receptor subunit pi): pKi 4.07; ion channel
- Gabrq (gamma-aminobutyric acid type A receptor subunit theta): pKi 4.07; ion channel

Compound: diazepam
